Organism: Rattus norvegicus
Source: Alliance of Genome Resources disease annotations
Evidence codes: IEA electronic annotation

Associated genes (2):
- Gne (glucosamine (UDP-N-acetyl)-2-epimerase/N-acetylmannosamine kinase): implicated via orthology, IEA based on GNE (Hsa)
- Slc17a5 (solute carrier family 17 member 5): implicated via orthology, IEA based on SLC17A5 (Hsa)

Disease: sialuria
A lysosomal storage disease characterized by increased sialic acid in the urine.
Identifier: DOID:3659
Synonyms: Finnish Type Sialuria; Finnish type sialurias; NSD; Salla Disease; SD; Sialic Acid Storage Disease
Parent terms: is a Lysosomal Storage Diseases, Nervous System
